Disease: brachydactyly type A1C
Species: Homo sapiens
Database: GenCC gene-disease validity submissions
Identifier: MONDO:0014032

Genes (1):
- GDF5 (growth differentiation factor 5): strong (autosomal dominant, Labcorp Genetics (formerly Invitae)) PMID:8145850 PMID:9288091
